Phenotype: normal mitotic spindle orientation
Species: Schizosaccharomyces pombe
Database: PomBase single-locus phenotype annotations
Description: A physical cellular phenotype observed in the vegetative growth phase of the life cycle in which the orientation of the mitotic spindle is normal (i.e. indistinguishable from wild type, parallel with the long axis of the cell).
Identifier: FYPO:0007412
Parent terms: is a normal subcellular component during vegetative growth; part of normal mitotic spindle

Genes whose perturbation gives this phenotype (1):
- tea1 (cell end marker Tea1): tea1delta (deletion, microscopy) PMID:18495844
